positive regulation of telomere maintenance (GO:0032206)
Mus musculus, miEAA, GO Annotations indirect mature

microRNAs (22):
mmu-miR-140-5p, mmu-miR-881-3p, mmu-miR-466k, mmu-miR-692, mmu-miR-499-5p, mmu-miR-495-3p, mmu-miR-7b-5p, mmu-miR-1192, mmu-miR-124-3p, mmu-miR-466i-5p, mmu-miR-686, mmu-miR-149-5p, mmu-miR-466l-5p, mmu-miR-3073a-5p, mmu-miR-470-5p, mmu-miR-17-5p, mmu-miR-3059-5p, mmu-miR-679-5p, mmu-miR-1933-5p, mmu-miR-34a-5p, mmu-miR-466d-5p, mmu-miR-24-3p
